# GO0015238 drug transmembrane transporter activity

Organism: Mus musculus
Source: miEAA, miRWalk GO mature

microRNAs (6):
- mmu-miR-665-3p
- mmu-miR-340-5p
- mmu-miR-362-5p
- mmu-miR-30a-5p
- mmu-miR-24-3p
- mmu-miR-301b-3p
